Organism: Homo sapiens
Source: Enrichr library Rummagene transcription factors
Set type: gene sets mined from supplementary tables of open-access papers
Resource: https://rummagene.com/

Genes (26):
- DYNLT1 (dynein light chain Tctex-type 1)
- MC1R (melanocortin 1 receptor)
- SIGLEC11 (sialic acid binding Ig like lectin 11)
- TAAR5 (trace amine associated receptor 5)
- KRT86 (keratin 86)
- SPEF2 (sperm flagellar and cilia associated 2)
- NCR1 (natural cytotoxicity triggering receptor 1)
- GGTA1 (glycoprotein alpha-galactosyltransferase 1 (inactive))
- ZNF438 (zinc finger protein 438)
- MRPS22 (mitochondrial ribosomal protein S22)
- MYB (MYB proto-oncogene, transcription factor)
- TMSB15A (thymosin beta 15A)
- OR52N2 (olfactory receptor family 52 subfamily N member 2)
- DNAJB9 (DnaJ heat shock protein family (Hsp40) member B9)
- SIGLEC10 (sialic acid binding Ig like lectin 10)
- TSHB (thyroid stimulating hormone subunit beta)
- DCAF5 (DDB1 and CUL4 associated factor 5)
- TMEM247 (transmembrane protein 247)
- SMCP (sperm mitochondria associated cysteine rich protein)
- SIGLEC16 (sialic acid binding Ig like lectin 16 (gene/pseudogene))
- HS3ST3A1 (heparan sulfate-glucosamine 3-sulfotransferase 3A1)
- TFAP2E (transcription factor AP-2 epsilon)
- TNRC6C (trinucleotide repeat containing adaptor 6C)
- CDH1 (cadherin 1)
- OR2D3 (olfactory receptor family 2 subfamily D member 3)
- RTF2 (replication termination factor 2)

Gene set: PMC10290283-biol-2022-0622-sm3.pdf-459-OVOL2 OVOL2
Study: PMC10290283
